Organism: Homo sapiens
Source: Alliance of Genome Resources disease annotations
Evidence codes: IAGP association of genotype and phenotype; IEA electronic annotation

Associated genes (2):
- PRKAR1A (protein kinase cAMP-dependent type I regulatory subunit alpha): implicated, IAGP | implicated via orthology, IEA based on Prkar1a (Mmu)
- MYH8 (myosin heavy chain 8): implicated, IAGP

Disease: Carney complex
A syndrome characterized by myxomas, spotty pigmentation of the skin and endocrine overactivity.
Identifier: DOID:0050471
Synonyms: CAR; Carney complex, type 1; Carney complex, type 2; Carney complex, type I; Carney complex, type II; Carney Myxoma Endocrine Complex
Parent terms: is a autosomal dominant disease; is a syndrome; is a Skin Abnormalities; is a Myxoma; is a Multiple Abnormalities
